# Non ST segment elevation myocardial infarction

Organism: Homo sapiens
Source: DisGeNET, all sources
Class: Disease or Syndrome

Score below 0.1, mostly text-mined (18):
- AGT (angiotensinogen)
- AHR (aryl hydrocarbon receptor)
- APOA1 (apolipoprotein A1)
- ATM (ATM serine/threonine kinase)
- VPS51 (VPS51 subunit of GARP complex)
- CRP (C-reactive protein)
- CYP2C19 (cytochrome P450 family 2 subfamily C member 19)
- ACE (angiotensin I converting enzyme)
- INSRR (insulin receptor related receptor)
- LCN2 (lipocalin 2)
- NPPB (natriuretic peptide B)
- NUCB2 (nucleobindin 2)
- SERPINA5 (serpin family A member 5)
- PTX3 (pentraxin 3)
- SULT1E1 (sulfotransferase family 1E member 1)
- TNNI3 (troponin I3, cardiac type)
- FASTK (Fas activated serine/threonine kinase)
- P2RY12 (purinergic receptor P2Y12)

UMLS: C1536221
